iModulon: LPS iModulon
Species: Escherichia coli K-12 MG1655
Database: iModulonDB, dataset modulome
Function: Lipopolysaccharide biosynthesis and export
Category: Extracellular Structures
Method: independent component analysis of an RNA expression compendium
Expression variance explained: 0.42%

Member genes:
- wbbK (b2032): putative lipopolysaccharide biosynthesis protein [Cell wall/membrane/envelope biogenesis]
- gnsB (b1550): Qin prophage; protein GnsB [Function unknown]
- wbbJ (b2033): putative acyl transferase [Function unknown]
- wbbI (b2034): beta-1,6-galactofuranosyltransferase [Cell wall/membrane/envelope biogenesis]
- wbbH (b2035): putative O-antigen polymerase [RNA processing and modification]
- glf (b2036): UDP-galactopyranose mutase [Translation, ribosomal structure and biogenesis]
- rfbX (b2037): polyisoprenol-linked O-antigen repeat unit flippase [Function unknown]
- rfbC (b2038): dTDP-4-dehydrorhamnose 3,5-epimerase [Nucleotide transport and metabolism]
- rfbA (b2039): dTDP-glucose pyrophosphorylase [Cell wall/membrane/envelope biogenesis]
- rfbD (b2040): dTDP-4-dehydrorhamnose reductase [Nucleotide transport and metabolism]
- rfbB (b2041): dTDP-glucose 4,6-dehydratase 1 [Nucleotide transport and metabolism]
- yfdI (b2352): CPS-53 (KpLE1) prophage; serotype specific glucosyl transferase
- htrL (b3618): protein HtrL [Function unknown]
- waaL (b3622): O-antigen ligase [Cell wall/membrane/envelope biogenesis]
- waaU (b3623): putative ADP-heptose:LPS heptosyltransferase 4 [Cell wall/membrane/envelope biogenesis]
- waaZ (b3624): lipopolysaccharide core biosynthesis protein WaaZ [Translation, ribosomal structure and biogenesis]
- waaY (b3625): lipopolysaccharide core heptose (II) kinase [Signal transduction mechanisms]
- waaJ (b3626): UDP-glucose:(glucosyl)LPS alpha-1,2-glucosyltransferase [Cell wall/membrane/envelope biogenesis]
- waaO (b3627): UDP-D-glucose:(glucosyl)LPS alpha-1,3-glucosyltransferase [Cell wall/membrane/envelope biogenesis]
- waaB (b3628): UDP-D-galactose:(glucosyl)lipopolysaccharide-1,6-D-galactosyltransferase [Cell wall/membrane/envelope biogenesis]
- waaS (b3629): lipopolysaccharide core biosynthesis protein [Cell wall/membrane/envelope biogenesis]
- waaP (b3630): lipopolysaccharide core heptose (I) kinase [Nucleotide transport and metabolism]
- waaG (b3631): lipopolysaccharide glucosyltransferase I [Cell wall/membrane/envelope biogenesis]
- waaQ (b3632): lipopolysaccharide core heptosyltransferase 3 [Cell wall/membrane/envelope biogenesis]
- wbbL (b4571): interrupted rhamnosyltransferase WbbL
